Kinase: PRKD3 (protein kinase D3)
Species: Homo sapiens
Database: PTMsigDB
Category: kinase substrate sites curated by PhosphoSitePlus

Substrates and sites (5):
- CTTN (cortactin): S298
- HDAC5 (histone deacetylase 5): S498
- PRKD1 (protein kinase D1): S738; S742
- MFF (mitochondrial fission factor): S172
- GIT1 (GIT ArfGAP 1): S46
